Hinfp (histone H4 transcription factor)
Mus musculus, DoRothEA

Confidence scale: A (highest, curated) to E (lowest, predicted from motifs or co-expression)

Confidence C, positive mode of regulation (16):
Cyb5r4, Ppp1r9b, Reep5, C2cd2l, Usp48, Ccdc9, Irag1, Sun2, Mpzl1, Runx1, Gpn1, Acbd5, Abt1, Tbxas1, Atf7ip2, Septin9
